histone H3S10 kinase activity
Candida dubliniensis CD36, Gene Ontology annotations

Catalysis of the reaction: histone H3-serine (position 10) + ATP = histone H3-phosphoserine (position 10) + ADP. This reaction is the addition of a phosphate group to the serine residue at position 10 of histone H3.

Identifier: GO:0035175
Synonyms: histone kinase activity (H3-S10 specific); histone serine kinase activity (H3-S10 specific); histone-serine kinase activity (H3-S10 specific)
Parent terms: is a protein serine/threonine kinase activity; is a histone H3 kinase activity
Aspect: molecular function
Evidence codes: IEA electronic annotation

Genes annotated directly (1):
- IPL1 (aurora kinase): enables, IEA
